GO term: siRNA-mediated heterochromatin formation
Species: Danio rerio
Database: Gene Ontology annotations
Description: The formation of heterochromatin into a heterochromatin domain by a process mediated by a small interfering siRNA.
Identifier: GO:0141194
Parent terms: is a regulatory ncRNA-mediated heterochromatin formation
Aspect: biological process
Evidence codes: IBA biological aspect of ancestor

Genes annotated directly (1):
- tdrd3 (tudor domain containing 3): involved in, IBA
